positive regulation of stem cell proliferation (GO:2000648)
Homo sapiens, miEAA, GO Annotations mature

microRNAs (1):
hsa-miR-93-5p
